positive regulation of ovarian follicle development (GO:2000386)
Mus musculus, miEAA, GO Annotations indirect mature

microRNAs (1):
mmu-miR-124-3p
